Compound: 170449-18-0
Species: Homo sapiens
Database: DSigDB
Evidence: ChEMBL activity

Targets (1):
- MAPK1 (mitogen-activated protein kinase 1): Potency 316.2 nM
